regulation of response to endoplasmic reticulum stress
Caenorhabditis elegans, Gene Ontology annotations

Any process that modulates the frequency, rate or extent of response to endoplasmic reticulum stress.

Identifier: GO:1905897
Synonyms: regulation of cellular response to endoplasmic reticulum stress; regulation of ER stress response; regulation of response to ER stress
Parent terms: is a regulation of cellular response to stress
Regulates: regulates response to endoplasmic reticulum stress
Child terms with annotated genes: regulation of endoplasmic reticulum unfolded protein response (7); regulation of endoplasmic reticulum stress-induced intrinsic apoptotic signaling pathway (4); negative regulation of response to endoplasmic reticulum stress (8); regulation of ERAD pathway (6); positive regulation of response to endoplasmic reticulum stress (5)
Aspect: biological process
Evidence codes: IBA biological aspect of ancestor; IMP mutant phenotype

Genes annotated directly (3):
- manf-1 (Mesencephalic astrocyte-derived neurotrophic factor homolog): involved in, IMP PMID:29497057; IMP PMID:30147641
- Y56A3A.2 (Membrane-bound transcription factor site-2 protease): involved in, IBA
- W08F4.3 (Sigma non-opioid intracellular receptor 1): involved in, IBA

Further genes annotated to more specific terms (16):
- atx-3 (Ataxin-3 homolog)
- cni-1 (Protein cornichon homolog 1)
- F59E12.6 (ubiquitinyl hydrolase 1)
- fic-1 (Protein adenylyltransferase fic-1)
- gale-1 (UDP-glucose 4-epimerase)
- let-607 (CREB-H transcription factor homolog let-607)
- lrk-1 (Leucine-rich repeat serine/threonine-protein kinase 1)
- nck-1 (NCK (Non-Catalytic region of tyrosine Kinase) adaptor protein family)
- octr-1 (G-protein coupled receptors family 1 profile domain-containing protein)
- pdi-6 (Protein disulfide-isomerase A6 homolog)
- pept-1 (Peptide transporter family 1)
- pmk-1 (Mitogen-activated protein kinase pmk-1)
- sek-1 (Dual specificity mitogen-activated protein kinase kinase sek-1)
- usp-14 (Ubiquitin carboxyl-terminal hydrolase 14)
- Y59C2A.2 (Membralin;TMV resistance protein N-like)
- ZC13.1 (RING-type domain-containing protein)
